# glycoprotein biosynthetic process

Organism: Saccharomyces cerevisiae S288C
Source: Gene Ontology annotations
Aspect: biological process
Evidence codes: IBA biological aspect of ancestor; IDA direct assay; IEA electronic annotation; IMP mutant phenotype

The chemical reactions and pathways resulting in the formation of glycoproteins, a protein that contains covalently bound glycose (i.e. monosaccharide) residues; the glycose occurs most commonly as oligosaccharide or fairly small polysaccharide but occasionally as monosaccharide.

Genes annotated directly (20):
- ALG1 (chitobiosyldiphosphodolichol beta-1,4 mannosyltransferase): involved in, IBA
- ALG11 (alpha-1,2-mannosyltransferase ALG11): involved in, IMP PMID:11278778
- ALG12 (dolichyl-P-Man:Man(7)GlcNAc(2)-PP-dolichol alpha-1,6-mannosyltransferase): involved in, IMP PMID:10336995; IMP PMID:12460938
- ALG3 (dolichyl-P-Man:Man(5)GlcNAc(2)-PP-dolichol alpha-1,3-mannosyltransferase): involved in, IMP PMID:8842708; IBA
- ALG6 (dolichyl-P-Glc:Man(9)GlcNAc(2)-PP-dolichol alpha-1,3-glucosyltransferase): involved in, IMP PMID:8877369
- ALG9 (dolichyl-P-Man:Man(6)GlcNAc(2)-PP-dolichol alpha-1,2-mannosyltransferase): involved in, IMP PMID:8692962
- ERD1 (Erd1p): acts upstream of or within, IMP (occurs in Golgi membrane) PMID:34821548
- GDA1 (guanosine diphosphatase): involved in, IMP PMID:8391537; IEA
- MNN11 (alpha-1,6-mannosyltransferase): involved in, IDA PMID:10635561; IMP PMID:10635561
- MNN14 (Mnn14p): involved in, IBA
- MNN2 (alpha-1,2-mannosyltransferase MNN2): involved in, IMP PMID:9756928; IEA
- MNN4 (Mnn4p): involved in, IBA
- MNN5 (alpha-1,2-mannosyltransferase MNN5): involved in, IMP PMID:9756928; IEA
- NUS1 (ditrans,polycis-polyprenyl diphosphate synthase): involved in, IMP PMID:16943325; IBA
- OST3 (dolichyl-diphosphooligosaccharide--protein glycotransferase OST3): involved in, IMP PMID:7622558
- PMI40 (mannose-6-phosphate isomerase PMI40): involved in, IMP PMID:1377774
- PSA1 (mannose-1-phosphate guanylyltransferase): involved in, IMP PMID:9195935; IBA
- RER2 (ditrans,polycis-polyprenyl diphosphate synthase): involved in, IDA PMID:9858571; IMP PMID:9858571; IBA
- SRT1 (ditrans,polycis-polyprenyl diphosphate synthase): involved in, IDA PMID:11442630; IMP PMID:11442630; IBA
- YND1 (apyrase): involved in, IMP PMID:10409709

Genes annotated directly: involved in, IEA; IBA (9):
- KRE2 (alpha-1,2-mannosyltransferase KRE2)
- KTR1 (alpha-1,2-mannosyltransferase KTR1)
- KTR2 (mannosyltransferase KTR2)
- KTR3 (mannosyltransferase KTR3)
- KTR4 (putative mannosyltransferase)
- KTR5 (putative mannosyltransferase)
- KTR6 (putative mannosyltransferase)
- KTR7 (putative mannosyltransferase)
- YUR1 (mannosyltransferase YUR1)

Genes annotated directly: involved in, IEA (9):
- MNT4 (putative alpha-1,3-mannosyltransferase)
- MNT2 (alpha-1,3-mannosyltransferase MNT2)
- OST1 (dolichyl-diphosphooligosaccharide--protein glycotransferase subunit OST1)
- MNT3 (alpha-1,3-mannosyltransferase MNT3)
- ALG2 (GDP-Man:Man(1)GlcNAc(2)-PP-dolichol alpha-1,3-mannosyltransferase)
- KRE5 (Kre5p)
- STT3 (dolichyl-diphosphooligosaccharide--protein glycosyltransferase subunit STT3)
- HOC1 (alpha-1,6-mannosyltransferase)
- MNN1 (alpha-1,3-mannosyltransferase MNN1)

Further genes annotated to more specific terms (40):
ROT2, ALG13, PMT1, DFG10, GTB1, SEC53, OST5, PMT6, SWP1, MNN9, GON7, BFR1, WBP1, GNT1, ALG14, PMT5, DIE2, PMT3, VMA9, PMT7, MNN10, ALG8, OST2, ANP1, CWH41,
VPS74, EOS1, OCH1, OST6, ROT1, PMT2, OST4, ALG5, CAX4, PMT4, VAN1, DPM1, RFT1, ALG7, YEH2

Identifier: GO:0009101
Synonyms: glycoprotein anabolism; glycoprotein biosynthesis; glycoprotein formation; glycoprotein synthesis
Parent terms: is a macromolecule biosynthetic process; is a glycoprotein metabolic process; is a carbohydrate derivative biosynthetic process
Child terms with annotated genes: protein N-linked glycosylation (54); N-glycan processing (7); protein O-linked glycosylation (20); cell wall glycoprotein biosynthetic process (14)
